EDN1
Homo sapiens, Harmonizome dataset Pathway Commons Protein-Protein Interactions

endothelin 1. The protein encoded by this gene is proteolytically processed to release a secreted peptide termed endothelin 1. This peptide is a potent vasoconstrictor and is produced by vascular endothelial cells. Endothelin 1 also can affect the central nervous system. Two transcript variants encoding different isoforms have been found for this gene. [provided by RefSeq, Nov 2009] (NCBI Entrez Gene Database, 1906)

Link: http://www.ncbi.nlm.nih.gov/gene/1906
Set type: interacting protein
Association: protein-protein associations from low-throughput or high-throughput protein-protein interaction data
Measurement: association by data aggregation

Genes (40):
ADCY7, MAPK8, EDNRB, FURIN, GNAQ, ADM, UBQLN4, SEC11A, EDNRA, RHOC, ADCY6, ECE2, GNA14, JAK2, ADCY8, RHOB, RHOA, MME, COPS6, SLC9A1, SEC11C, MAPK14, RAC1, BAG6, ADCY2,
EGFR, EGF, SLC9A3, GNA11, ADCY5, ADCY3, ECEL1, ADCY9, ECE1, KEL, ADCY4, ADCY1, AKT1, CDC42, CMA1
